# small intestine adenocarcinoma

Organism: Homo sapiens
Source: Rat Genome Database disease ontology annotations
Evidence codes: IAGP association of genotype and phenotype; IMP mutant phenotype

A small intestine carcinoma that derives from epithelial cells of glandular origin.

Genes annotated directly (3):
- MAP2K2 (mitogen-activated protein kinase kinase 2): IMP PMID:19014680
- GSTM1 (glutathione S-transferase mu 1): IAGP PMID:12940438
- MAP2K1 (mitogen-activated protein kinase kinase 1): IMP PMID:19014680

Further genes annotated to more specific terms (1):
APC

Identifier: DOID:4906
Synonyms: small intestinal adenocarcinoma
Parent terms: is a adenocarcinoma; is a small intestine carcinoma
Child terms with annotated genes: duodenum adenocarcinoma (1)
